Organism: Homo sapiens
Source: TISSUES (Jensen lab), knowledge channel; confidence from 1 to 5
Aspect: BrendaTissueOBO

Genes annotated directly (1):
- KCNMA1 (potassium calcium-activated channel subfamily M alpha 1): confidence 4, UniProtKB-RC

Term: umbilical smooth muscle
Identifier: BTO:0001847
Parent terms: is a smooth muscle; is a umbilical cord
